# cytoskeleton

Organism: Caenorhabditis elegans
Source: Gene Ontology annotations
Aspect: cellular component
Further genes annotated only to more specific terms: 331
Evidence codes: IBA biological aspect of ancestor; IDA direct assay; IEA electronic annotation; ISS sequence or structural similarity

A cellular structure that forms the internal framework of eukaryotic and prokaryotic cells. The cytoskeleton includes intermediate filaments, microfilaments, microtubules, the microtrabecular lattice, and other structures characterized by a polymeric filamentous nature and long-range order within the cell. The various elements of the cytoskeleton not only serve in the maintenance of cellular shape but also have roles in other cellular functions, including cellular movement, cell division, endocytosis, and movement of organelles.

Genes annotated directly (3):
- act-4 (Actin;Actin-4): located in, IEA; ISS PMID:2795655
- deb-1 (Vinculin): is active in, IBA | located in, IDA PMID:2498337; IEA
- spas-1 (Spastin homolog): located in, IDA PMID:17531954; IEA

Genes annotated directly: located in, IEA (197):
maph-1.1, ptp-1, noca-1, msp-50, msp-19, kin-18, msp-64, che-3, pfn-2, rsf-1, msp-113, mlc-5, exc-6, pfn-3, pat-6, ketn-1, dyrb-1, act-1, arp-6, msp-38, unc-116, msp-32, ebp-3, ptrn-1, pph-6,
pkc-3, ltd-1, exc-5, ZC262.7, tba-8, msp-51, lev-11, msp-79, tln-1, inft-2, arx-3, wve-1, ZK1248.17, unc-44, msp-56, rho-1, klc-1, osm-3, cls-3, bbs-4, msp-3, msp-59, tba-6, Y110A7A.9, daam-1,
Y59H11AM.1, F33H2.6, dnc-5, bmk-1, unc-78, msp-74, klc-2, twf-2, cls-2, D2096.11, dhc-1, unc-61, tag-77, tbb-2, elp-1, msp-40, Y116A8A.2, msp-58, hum-4, Y57G11C.22, frl-1, klp-20, unc-59, klp-17, msp-63,
ben-1, arx-6, msp-55, dli-1, cyk-1, msp-81, saps-1, pfn-1, vab-10, unc-70, klp-4, klp-3, stn-1, F36F2.1, msp-142, msp-45, C36E8.4, zyg-12, frm-1, act-5, mec-7, madd-2, sgn-1, dlc-1, F09F7.5,
dlc-2, msp-36, ebp-1, act-3, klp-13, arx-2, hipr-1, coel-1, hum-6, gsnl-1, msp-76, dapk-1, dlc-4, T08D2.8, ebp-2, msp-10, msp-65, tth-1, F58A6.9, Y57G11C.1147, M116.5, C36H8.1, tbb-1, cor-1, act-2,
air-2, bbln-1, nab-1, nphp-4, dnc-6, ptl-1, spc-1, ani-1, anc-1, vab-8, sep-1, dys-1, msp-152, unc-84, arx-5, dnc-2, sma-1, cap-2, num-1, feh-1, abi-1, klp-11, ndc-80, gip-1, dyn-1,
klp-15, msp-31, tba-2, klp-12, Y48B6A.5, arx-7, pat-12, Y50E8A.2, arp-1, msp-77, Y59E9AR.1, arx-4, msp-57, tbca-1, msp-53, lis-1, cap-1, dlc-3, spe-47, tba-5, arx-1, unc-104, Y53C10A.15, msp-33, F54A3.2,
stn-2, famh-161, Y116A8A.7, pkc-1, msp-49, zyx-1, zen-4, spdl-1, mel-11, Y59E9AR.7, mlc-4, rpi-1, spe-26, C46H11.3, tbcb-1, tbb-4, msp-78, sgcb-1, cls-1, mup-4, ZK1248.4, klp-18

Genes annotated directly: is active in, IBA | located in, IEA (6):
add-1, add-2, fhod-1, let-502, tmd-2, unc-94

Genes annotated directly: is active in, IBA (16):
- Y55F3C.17 (Translation initiation factor IF-2)
- ced-10 (Ras-related protein ced-10)
- C36B7.1 (dual-specificity kinase)
- Y71H2AM.12 (Ras-related protein Rab-18)
- vab-19 (ANK_REP_REGION domain-containing protein)
- citk-2 (Phorbol-ester/DAG-type domain-containing protein)
- mbk-2 (Dual specificity tyrosine-phosphorylation-regulated kinase mbk-2)
- H03A11.2 (NLPC_P60 domain-containing protein)
- C36B7.2 (Protein kinase domain-containing protein)
- citk-1 (Phorbol-ester/DAG-type domain-containing protein)
- rac-2 (Ras-related protein rac-2)
- H13N06.7 (uncharacterized protein)
- T08G11.3 (uncharacterized protein)
- unc-15 (Paramyosin)
- mrck-1 (Serine/threonine-protein kinase mrck-1;non-specific serine/threonine protein kinase)
- F39G3.3 (Histone H3-K79 methyltransferase)

Identifier: GO:0005856
Parent terms: is a intracellular membraneless organelle
Child terms with annotated genes: axoneme (41); septin ring (3); actin cytoskeleton (135); microtubule cytoskeleton (308); cortical cytoskeleton (27); septin cytoskeleton (3); intermediate filament cytoskeleton (8); tubulin complex (1); polymeric cytoskeletal fiber (126)
